Compound: uridine triphosphate
Species: Homo sapiens
Database: DrugCentral

Targets (5):
- P2RX3 (purinergic receptor P2X 3): pKi 5.583; ion channel
- P2RY11 (purinergic receptor P2Y11): agonist; pEC50 5.2; gpcr
- P2RY2 (purinergic receptor P2Y2): agonist; pEC50 8.1; gpcr
- P2RY4 (pyrimidinergic receptor P2Y4): agonist; pEC50 6.3; gpcr
- P2RY6 (pyrimidinergic receptor P2Y6): agonist; pEC50 5.2; gpcr
